autosomal recessive dyskeratosis congenita 1
Caenorhabditis elegans, Alliance of Genome Resources disease annotations

A dyskeratosis congenita that has material basis in an autosomal recessive mutation of the NOLA3 gene on chromosome 15q14.

Identifier: DOID:0070015
Synonyms: DKCB1
Parent terms: is a Autosomal Recessive Dyskeratosis Congenita
Evidence codes: IEA electronic annotation

Associated genes (1):
- nola-3 (Putative H/ACA ribonucleoprotein complex subunit 3): implicated via orthology, IEA based on NOP10 (Hsa)
